Organism: Mus musculus
Source: Gene Ontology annotations
Aspect: molecular function
Evidence codes: IPI physical interaction; ISO sequence orthology

Genes annotated directly (3):
- Tac2 (tachykinin 2): enables, ISO
- Tac1 (tachykinin 1): enables, ISO
- Tac4 (tachykinin 4): enables, IPI with UniProtKB:P21452 PMID:12716968; ISO

GO term: substance K receptor binding
Binding to a substance K receptor.
Identifier: GO:0031837
Synonyms: neurokinin-A receptor binding
Parent terms: is a neurokinin receptor binding
